Disease: immunodeficiency-associated lymphoproliferative disease
Species: Homo sapiens
Database: GenCC gene-disease validity submissions
Identifier: MONDO:0020083

Genes (1):
- FAAP24 (FA core complex associated protein 24): limited (autosomal recessive, PanelApp Australia) PMID:27473539
